Phenotype: abolished histone H3-K9 trimethylation at silent mating-type cassette during vegetative growth
Species: Schizosaccharomyces pombe
Database: PomBase single-locus phenotype annotations
Description: A cellular process phenotype observed in the vegetative growth phase of the life cycle in which the trimethylation of lysine at position 9 of histone H3 in silent mating-type cassettes does not occur.
Identifier: FYPO:0005844
Synonyms: abolished histone H3 K9 trimethylation at silent mating-type cassette during vegetative growth; abolished histone H3-K9 trimethylation at mating-type region heterochromatin during vegetative growth; abolished histone H3K9 trimethylation at silent mating-type cassette during vegetative growth; abolished histone H3K9me3 at silent mating-type cassette during vegetative growth; abolished histone lysine H3 K9 trimethylation at silent mating-type cassette during vegetative growth; abolished silent mating-type cassette histone H3-K9 trimethylation during vegetative growth
Parent terms: is a abnormal histone H3-K9 trimethylation during vegetative growth; is a abnormal histone methylation at silent mating-type cassette during vegetative growth

Genes whose perturbation gives this phenotype (6):
- clr3 (class 2 histone deacetylase Clr3): clr3delta (deletion, Chromatin immunoprecipitation experiment) PMID:41786738
- hht1 (histone H3 h3.1): hht1-K14R (amino_acid_mutation, Not assayed or wild type, Chromatin immunoprecipitation experiment) PMID:41786738
- hht3 (histone H3 h3.3): hht3-K9M (amino_acid_mutation, Not assayed or wild type, Chromatin immunoprecipitation experiment) PMID:27648579; hht3-K9R (amino_acid_mutation, Not assayed or wild type, Chromatin immunoprecipitation experiment) PMID:41786738
- raf1 (CLRC ubiquitin ligase complex WD repeat subunit Raf1/Dos1): raf1-R518H (amino_acid_mutation, Not assayed or wild type, Chromatin immunoprecipitation experiment) PMID:41501458
- snf5 (SWI/SNF complex subunit Snf5): snf5-CDx2 (fusion_or_chimera, Not assayed or wild type, Chromatin immunoprecipitation experiment) PMID:39096900
- snf59 (SWI/SNF complex subunit Snf59): snf59-CDx2 (fusion_or_chimera, Not assayed or wild type, Chromatin immunoprecipitation experiment) PMID:39096900
